FBXO46
Homo sapiens, miEAA, miRTarBase mature

microRNAs (7):
- hsa-miR-3158-3p
- hsa-miR-3115
- hsa-miR-3675-5p
- hsa-miR-6890-5p
- hsa-miR-27a-3p
- hsa-miR-27b-3p
- hsa-miR-513a-5p
